gamma-aminobutyric acid:proton symporter activity
Homo sapiens, Gene Ontology annotations

Enables the transfer of a solute or solutes from one side of a membrane to the other according to the reaction: gamma-aminobutyric acid(out) + H+(out) = gamma-aminobutyric acid(in) + H+(in).

Identifier: GO:0015495
Synonyms: 4-aminobutanoate:hydrogen symporter activity; 4-aminobutanoate:proton symporter activity; 4-aminobutyrate:hydrogen symporter activity; 4-aminobutyrate:proton symporter activity; GABA:hydrogen symporter activity; GABA:proton symporter activity
Parent terms: is a amino acid:proton symporter activity; is a gamma-aminobutyric acid transmembrane transporter activity; is a secondary active monocarboxylate transmembrane transporter activity
Aspect: molecular function
Evidence codes: ISS sequence or structural similarity; TAS traceable author statement

Genes annotated directly (3):
- SLC32A1 (solute carrier family 32 member 1): enables, TAS
- SLC36A1 (solute carrier family 36 member 1): enables, ISS
- SLC36A2 (solute carrier family 36 member 2): enables, ISS
